GO term: UFM1 ligase activity
Species: Dictyostelium discoideum
Database: Gene Ontology annotations
Description: Catalysis of the transfer of UFM1 to a substrate protein via the reaction X-UFM1 + S = X + S-UFM1, where X is either an E2 or E3 enzyme, the X-UFM1 linkage is a thioester bond, and the S-UFM1 linkage is an isopeptide bond between the C-terminal amino acid of UFM1 and the epsilon-amino group of lysine residues in the substrate.
Identifier: GO:0061666
Parent terms: is a ubiquitin-like protein ligase activity; is a UFM1 transferase activity
Aspect: molecular function
Evidence codes: IEA electronic annotation

Genes annotated directly (1):
- DDB_G0283667 (hypothetical protein): enables, IEA
